# mmu-miR-466d-5p

Organism: Mus musculus
Source: DIANA-TarBase v9

Targets supported by HITS-CLIP (20):
- Arl6ip1 (ADP-ribosylation factor-like 6 interacting protein 1)
- Brd8 (bromodomain containing 8)
- Calm2 (calmodulin 2)
- Dnajb12 (DnaJ heat shock protein family (Hsp40) member B12)
- Insr (insulin receptor)
- Irf4 (interferon regulatory factor 4)
- Kank2 (KN motif and ankyrin repeat domains 2)
- Klhdc10 (kelch domain containing 10)
- Mcm3 (minichromosome maintenance complex component 3)
- Mib1 (MIB E3 ubiquitin protein ligase 1)
- Pkn2 (protein kinase N2)
- Ptch1 (patched 1)
- Ptdss1 (phosphatidylserine synthase 1)
- Rgmb (repulsive guidance molecule family member B)
- Rps5 (ribosomal protein S5)
- Rragd (Ras-related GTP binding D)
- Serpinb9 (serine (or cysteine) peptidase inhibitor, clade B, member 9)
- Ssb (small RNA binding exonuclease protection factor La)
- Tgfbr2 (transforming growth factor, beta receptor II)
- Trmt10c (tRNA methyltransferase 10C, mitochondrial RNase P subunit)
